# NCI-H2172

Organism: Homo sapiens
Source: Enrichr library DepMap CRISPR GeneDependency CellLines 2023
Set type: genes whose CRISPR knockout reduces the fitness of a cancer cell line
Resource: https://depmap.org/

Genes (445):
VPS53, CEP85, CLPB, YPEL1, PUM1, BCS1L, CASC3, UFC1, TNPO1, DLGAP5, UBE2H, UBA6, FPGS, MRPL42, MTERF3, NUBPL, BAP1, HOXB9, MRPL24, ZNF730, PLEKHM1, ISCA1, NCOA4, NFE2L2, CITED4,
ASPM, RBM33, TRIT1, SLC25A5, MRPL18, SPAG5, DNAJC21, COG4, YAP1, TRNAU1AP, STARD7, FARS2, GFM2, SHLD1, MRPL11, TSLIG3B, UNC50, MPV17L2, HSD17B10, ZNF417, MTO1, GADD45GIP1, ALG10B, TMEM11, MRPL58,
HEATR3, MRPS6, TGIF1, COX6C, AGAP9, VPS39, COX10, IER3IP1, BET1, MAPKAP1, FOXM1, MRPS2, HSP90AA1, COX11, COA3, CLUH, HDAC4, NDUFAF4, KIF18B, SLC25A51, USP18, MRPL20, SNRNP48, MRPL14, PDSS1,
NDUFB4, FERMT2, RPUSD4, ALDH8A1, FOXRED1, TACC3, ERAL1, RANBP3, ILK, XYLT2, GRSF1, MON2, CEBPB, MARCHF5, COA5, VPS4B, GART, NDUFB2, PRCC, DDRGK1, BRD7, VPS16, AKIRIN1, MRPL16, NDUFB11,
GSDMA, LMNA, SDHA, CDIN1, LAGE3, PIGV, VCL, NDUFAF7, FBLIM1, NDUFS2, TEFM, C1D, LRRC37A2, TUBB4B, ZFC3H1, RFK, UBE2A, POLG, ZC3H13, LENG1, COX14, POLG2, ELAVL1, FH, OR4K1,
TLN1, UBIAD1, CEP55, GFM1, MRPS18B, PTCD1, MRPS35, TACO1, COX6B1, UQCRQ, C9orf78, CTDNEP1, DLD, EARS2, CMC1, ASCC3, SOWAHC, KRABD5, LARS2, RAB7A, TMEM167A, DDX28, MED7, UQCC1, EHMT2,
MRPS15, C1QBP, NOSIP, MRPL13, TPK1, KRTAP4-9, FIS1, MYB, TRIP13, TECR, NDUFA6, MKI67, TEAD1, WARS2, PNKP, HCCS, VGLL3, WAC, CCDC137, KRTAP4-3, TUBD1, UXS1, KRTAP5-3, NARS2, JTB,
MTF1, ATP6V0A1, DIAPH3, ARF1, MEN1, IST1, MZT2A, GATB, NDUFB6, TMX2, NDUFB5, DPM2, TSPYL5, COA6, PPTC7, DHX30, RTTN, VOPP1, ITGAV, SLC7A1, AIFM1, DMAC1, FASTKD5, PARS2, ORC3,
SSBP1, ZNF587, OR2T2, KIF14, DUSP12, INTS13, MIOS, COX18, NDUFA9, XAGE3, HNRNPA2B1, MICOS13, NDUFA8, UFL1, AASDHPPT, NDUFA10, YME1L1, UBE2G2, MTRFR, MRPL50, RRAGC, BRAT1, WDR26, NR2C2, MRPL51,
ARID2, TRIR, XRCC2, EXTL3, GATC, MRPS26, COX4I1, PRPF39, RGPD4, MRPL47, TAF4, MRPL44, KRT33A, MRPL1, TFB1M, LIAS, MRPL17, SMS, MRPL46, CCDC12, PUS1, QRSL1, PRDM10, ZNF593, NAMPT,
TKT, UFM1, CS, GLRX5, PBRM1, NOA1, GPAT2, MBTPS2, TWNK, ANKRD49, CWC25, CCDC144A, SHLD2, MRPL54, TAFAZZIN, ENDOG, MCMBP, NDUFA3, NDUFA13, MRPL12, MRM2, ATP5MG, UVRAG, NDUFA5, BMPR1A,
LST1, ANTXRL, PDE12, MRPS31, MRM3, PFAS, ZBTB7A, TRAF2, PET100, PDCL3, COX8A, THAP12, UQCRB, BARD1, MRPL2, C6orf136, TRMT10C, NFYA, BIRC2, UQCC2, SPTLC2, SLC3A2, GOLGA6L6, RMND1, PRORP,
MAPRE1, SSBP3, CROCC, BRCA1, MICOS10, CYC1, MRPL48, VPS52, RPUSD3, UBE2V1, TCERG1, MRPL9, HSF1, UTP14A, TIMM8A, DARS2, TPRKB, SLC4A7, KIF15, NDUFB8, LENG8, NDE1, MTFMT, SLC30A9, RNASEH1,
GTPBP10, GOLGA6B, VMA21, SLC25A26, CLPX, ATPAF2, GOLT1B, RARS2, HMMR, RTRAF, GUCA2A, TRUB2, MRPS25, MTRF1L, MT2A, POLR2M, GTPBP8, NONO, PRKAR1A, OR6C6, SCO1, HIGD2A, NDUFV1, CARS2, SLC25A46,
COQ7, CHCHD3, HSBP1, ZRANB2, ASH2L, SHC1, TUFM, FASN, MIPEP, METTL17, PAK2, MANF, NDUFC1, MRPL28, ATP5PF, MRPS30, NDUFS3, BLTP2, CDK5RAP3, NDUFV2, VPS54, CDS2, NSUN4, TMEM242, PTAR1,
KLHL12, MRPS28, PDCD6IP, UBE2S, TSEN34, POLE3, NDUFS1, RPRD1B, SCO2, KATNB1, IMPDH2, PIK3R4, MRPL22, WAPL, ITGB5, NDUFA1, ECSIT, MRPL19, AARS2, HARS2, MRPS9, MRPS17, MIEF1, COX5B, DUXA,
HECTD1, MTIF2, SDHB, MRPL15, NDUFAF3, LEMD2, ATXN10, POU1F1, FOXK1, NMNAT1, YIPF5, C2orf68, DCPS, ACAD9, OR4N2, REXO2, IMMT, CIT, UQCR10, RNH1, TENT4B, EAF1, NDUFS7, C18ORF21, DCTN1,
AP3S1, PRAMEF18, NUP58, MRPS7, ZFAT, MRPL3, UBA5, PARL, ARPC2, MRPL23, PYURF, COA7, AMY2A, WDR73, RPIA, JMJD6, MTG1, NDUFA2, DPY30, MYBL2
